Organism: Homo sapiens
Source: miEAA, GO Annotations indirect mature

microRNAs (27):
- hsa-miR-329-3p
- hsa-miR-3672
- hsa-miR-4524a-3p
- hsa-miR-190a-3p
- hsa-miR-4789-3p
- hsa-miR-5007-5p
- hsa-miR-8485
- hsa-miR-6864-3p
- hsa-miR-5691
- hsa-miR-603
- hsa-miR-6805-3p
- hsa-miR-16-5p
- hsa-miR-924
- hsa-miR-493-5p
- hsa-miR-3941
- hsa-miR-5011-5p
- hsa-miR-431-5p
- hsa-miR-362-3p
- hsa-miR-15b-5p
- hsa-miR-5580-3p
- hsa-miR-3194-3p
- hsa-miR-129-5p
- hsa-miR-8055
- hsa-miR-4797-5p
- hsa-let-7b-5p
- hsa-miR-4789-5p
- hsa-miR-5591-3p

microRNA set: mitochondrial mRNA processing (GO:0090615)
